Transcription factor: HOXA7 (homeobox A7)
Species: Homo sapiens
Database: ChEA3 tissue library, urinary
Content: genes co-expressed with the factor in samples of this tissue

Co-expressed genes (300):
HOXB7, GABARAP, CWC15, GPS2, RP11-834C11.7, NBDY, MDP1, ZDHHC4, PAIP2, SRA1, ABHD16A, IK, SMIM10L2B, OVCA2, PNOC, MYG1, TZMP1, CBY1, RAB3A, ZNF32, BBOF1, NUPR2, LIAT1, PINK1, TMEM61,
MBLAC1, COQ10A, UBE2L3, GABARAPL1, SMIM26, IGFBP7, MRPS31, HOXA9, MRPL36, NUDT7, HOXA6, NPPA, WHR1, AK1, PIGBOS1, MED4, THTPA, ARL6IP4, SNAPC5, RBFOX1, RAI2, AP003419.11, PGAM2, CHMP4A, ATE1OSP,
NAA60, ACOT6, RP11-795F19.5, RP11-104G3.2, AC009120.3, ASRGL1, RP11-89K11.1, RPS4XP16, C14orf180, GLUD1P2, EEF1DP2, CTD-2666L21.1, SNAPC5P1, SYNJ2BP-COX16, REP15, BMS1P12, ST7, GJA5, RP11-529H20.3, TSTD3P, BRD3OS, RP11-643G16.4, FOXS1, VPS11, AC213203.1,
RPS10P2, PCBP1, RP11-727A23.1, AC000095.12, RP11-134G8.6, RP11-204M4.2, ANKRD62P1, C16orf46, RP11-106M3.2, FAM161B, RP11-475I24.9, RPL23AP65, RP11-262H14.11, CCPG1, CHRM1, PGBD4P3, AC007272.3, DNAAF4, PABPC1P4, RP11-141C7.2, LRCOL1, FIGNL2, RP11-73B2.6, OR6E1P, TRIM26BP,
NKX6-2, FAM187A, RNASE4, ABHD11, ANKRD36BP1, RP11-756A22.7, NOL12, FAM187B2P, OR7E47P, RP3-511B24.5, SPAAR, TEN1, CYP4F25P, AC090958.5, PCBP2, CTXN2, INCA1, RP11-50E11.2, AC018804.6, RP11-111F5.5, RP11-301M17.1, RP11-214K3.25, TMEM139, ESRRAP2, CCDC196,
MBL1P, ATG101, AC027682.1, LINC02881, CTD-2285G11.1, SRP54-AS1, OR52V1P, RP11-193F5.4, RP11-157L3.6, RP11-605P22.1, VMA12, CATSPERZ, RNASE2, RP5-937E21.8, C1QTNF9B, RNASE3, FAM86FP, MRPL46, RP11-343C2.7, RP5-875O13.6, LMO7DN, NRN1L, RP11-343C2.9, SULT1A2, RP11-81A22.5,
RP11-213G2.1, CTXND1, CELF6, AC016582.2, RP4-614O4.11, RP11-407P15.1, RP11-369J21.13, ANG, CCDC175, OR5AH1P, MYL6B, RP11-84A14.6, COQ9, MTLN, GS1-259H13.13, TRGV3, WASHC2FP, RP11-119D9.4, MED28P7, PSPC1P1, AC018735.1, PFN1P3, BMS1P21, RP11-403I13.9, OR7E14P,
RP11-586K12.13, CYP2G1P, SIGLEC22P, MMP24OS, CACFD1, RP11-23J9.6, RP11-119J18.1, OR3A3, ZBTB45, POLDIP2, GLUD1P6, RP13-210D15.4, RAB40AL, MIPEPP3, KRTAP5-2, SMIM10L2A, VXN, JMJD8, SAPCD1, AC004381.8, RP11-236F9.2, TCEAL3, RPL13P12, LGALS9DP, RP1-172H20.4,
LILRA3, CR848007.2, RP11-467J12.4, XX-FW81066F1.2, DEFB109D, SUGT1P1, RP11-123K3.4, HMGB1P35, BPHL, PGA5, PPP1R2P1, TRGV1, RP11-134E15.1, H3P4, AC007389.1, BPI, OR2A1, AC130709.1, ENPP7P3, PFN1P8, RPS18P9, RFPL1, RP11-505K9.4, HMGN2P27, TPPP2,
AP002884.2, RP11-346J10.2, C6orf47, RP11-464D20.2, RIOX1, RP11-65N13.6, PKD1L3, ZNF883, CDIPTOSP, SERGEF, RP11-474N8.9, EEF1DP7, RP3-465N24.5, CLDN34, RPS10P28, HMGN2P36, XXBAC-BPG181B23.6, GCSHP3, TEX21P, MRPS31P4, OR2A42, CTD-2313N18.7, RPS3AP34, SPNS1, TP53TG3D,
NINJ2, KIAA0040, ST6GALNAC6, RP1-302G2.5, RPS21P4, FAM238A, GOLGA6L1, MRPL35P3, SMURF2P1, ACKR5, RP11-382B18.5, RPL23AP51, RP11-403P17.5, AGAP13P, AC023908.1, CALM1, RP11-119F19.4, OFD1P6Y, RP11-885B4.2, PDE4DIPP4, RP1-172N19.1, BMS1P7, IDSP1, RP11-58C22.1, ANTXRLP1,
AC144568.4, BTNL10P, RP11-96L14.7, CEP164P1, CCL27, AC055876.1, TMEM191B, SPTLC1P1, RP11-12A20.13, ACSM5, TRDC, ZBTB45P1, SPDYE18, OR51K1P, PRSS51, RP11-402G3.5, PLA2G15, IGSF22, XXBAC-BPG32J3.20, ERICH6, ORAI3, KCTD14, PTP4A1P6, SORD2P, IGKJ2
